# abnormal mitochondrial chromosome morphology

Organism: Mus musculus
Source: Mouse Genome Informatics, Mammalian Phenotype annotations of single-gene genotypes

any structrual anomaly of the chromosome found in the mitochondrion of a eukaryotic cell

Genes whose perturbation gives this phenotype (2):
- Fxn (frataxin): Fxn<em8Lutzy>/Fxn<em8Lutzy> PMID:32586831
- Bdkrb2 (bradykinin receptor, beta 2): Bdkrb2<tm1Jfh>/Bdkrb2<tm1Jfh> PMID:16604193

Further genes annotated to more specific terms (33):
Cdk5rap1, Chchd10, Clpp, Ctf1, Dguok, Esrra, Fbxl4, Gdap1, Gfer, Hoxa11os, Lonp1, Mettl15, Mgme1, Mirc33, Mpv17, Mrps12, Mss51, Mterf2, Mto1, Oma1, Opa1, Pdss2, Polg2, Ppargc1a, Prkg1,
Pten, Rnaseh1, Serac1, Sesn2, Sucla2, Tfam, Tk2, Ubiad1

Identifier: MP:0011638
Synonyms: abnormal mitochondria chromosome morphology; abnormal mitochondrial DNA morphology; abnormal mitochondrial genome morphology; abnormal mitochondrion chromosome morphology; abnormal mtDNA morphology
Parent terms: is a abnormal mitochondrial morphology
Child terms with annotated genes: decreased mitochondrial DNA content (23); increased mitochondrial DNA content (12)
